SLC1A1
Homo sapiens, miEAA, miRTarBase mature

microRNAs (33):
hsa-miR-1237-3p hsa-miR-1248 hsa-miR-1255a hsa-miR-1255b-5p hsa-miR-186-5p hsa-miR-204-5p hsa-miR-211-5p hsa-miR-2113 hsa-miR-335-5p hsa-miR-4287 hsa-miR-4469 hsa-miR-4641 hsa-miR-4659a-3p hsa-miR-4659b-3p hsa-miR-4685-3p hsa-miR-4713-5p hsa-miR-500a-5p hsa-miR-5010-3p hsa-miR-5586-5p hsa-miR-629-3p hsa-miR-6512-3p hsa-miR-652-5p hsa-miR-6720-5p hsa-miR-6744-5p hsa-miR-6832-3p
hsa-miR-6835-3p hsa-miR-6849-3p hsa-miR-6867-3p hsa-miR-6868-3p hsa-miR-6875-3p hsa-miR-7113-3p hsa-miR-758-3p hsa-miR-96-5p
